Relations of Homo sapiens CHD9 in curated interaction databases, through Pathway Commons

CHD9 interacts with ADAMTS1 (BioGRID) [PMID 33961781]; ANKRD36B (BioGRID) [PMID 33961781]; APEX1 (BioGRID) [PMID 28986522]; APP (IntAct) [PMID 31413325, 35914814]; BRCA1 (BioGRID) [PMID 26831064]; BRD3 (BioGRID) [PMID 31753913]; BRD4 (BioGRID) [PMID 30554943, 32416067]; C1orf35 (BioGRID) [PMID 33961781]; CAMKV (IntAct/BioGRID) [PMID 28514442, 33961781]; CBX3 (BioGRID) [PMID 36129980]; COIL (BioGRID) [PMID 34079125]; CT45A5 (BioGRID) [PMID 33961781]; DAXX (BioGRID) [PMID 33961781]; EDEM1 (IntAct/BioGRID) [PMID 26496610]; EMSY (BioGRID) [PMID 26841866]; EPB41L3 (BioGRID) [PMID 33961781]; EPB41L5 (IntAct/BioGRID) [PMID 28514442, 33961781]; ESR1 (IntAct/BioGRID/HPRD) [PMID 16554032]; FGF11 (BioGRID) [PMID 33961781]; FGF12 (BioGRID) [PMID 33961781]; FGG (BioGRID) [PMID 26344197]; H2AC4 (BioGRID) [PMID 27248496]; H2AC8 (BioGRID) [PMID 27248496]; H2BC3 (BioGRID) [PMID 27248496]; H3-3A (BioGRID) [PMID 36089195].
CHD9 interacts with H3-3B (BioGRID) [PMID 36089195]; H4C1 (BioGRID) [PMID 27248496]; H4C11 (BioGRID) [PMID 27248496]; H4C12 (BioGRID) [PMID 27248496]; H4C13 (BioGRID) [PMID 27248496]; H4C14 (BioGRID) [PMID 27248496]; H4C15 (BioGRID) [PMID 27248496]; H4C16 (BioGRID) [PMID 27248496]; H4C2 (BioGRID) [PMID 27248496]; H4C3 (BioGRID) [PMID 27248496]; H4C4 (BioGRID) [PMID 27248496]; H4C5 (BioGRID) [PMID 27248496]; H4C6 (BioGRID) [PMID 27248496]; H4C8 (BioGRID) [PMID 27248496]; H4C9 (BioGRID) [PMID 27248496]; HNRNPL (BioGRID) [PMID 28611215]; KIF23 (BioGRID) [PMID 31586073]; LARP7 (BioGRID) [PMID 29845934]; MAD2L1 (BioGRID) [PMID 33961781]; MDK (IntAct/BioGRID) [PMID 28514442, 33961781]; MED19 (IntAct) [PMID 15175163]; MYC (IntAct/BioGRID) [PMID 26496610]; NF2 (IntAct) [PMID 28514442]; NFKBIL1 (BioGRID) [PMID 33961781]; NKAP (IntAct/BioGRID) [PMID 28514442].
CHD9 interacts with NR1I3 (IntAct/BioGRID/HPRD) [PMID 16554032]; NR3C1 (HPRD) [PMID 16523501]; NUP43 (BioGRID) [PMID 37689310]; PHF12 (BioGRID) [PMID 26841866]; PIP4K2A (IntAct/BioGRID) [PMID 28514442, 33961781]; PLCD3 (BioGRID) [PMID 33961781]; POLR1G (BioGRID) [PMID 34079125]; PPARA (IntAct/BioGRID/HPRD) [PMID 16554032]; PPIE (BioGRID) [PMID 27684187]; PRICKLE3 (IntAct/BioGRID) [PMID 26496610]; PRKCD (IntAct/BioGRID) [PMID 26496610]; RXRA (BioGRID/HPRD) [PMID 16554032]; SLX4 (BioGRID) [PMID 37071664]; SOX2 (IntAct/BioGRID) [PMID 23667531]; SULF2 (BioGRID) [PMID 33961781]; SYT2 (BioGRID) [PMID 33961781]; TIAM1 (IntAct) [PMID 35914814]; TULP3 (BioGRID) [PMID 33187986]; TWNK (IntAct/BioGRID) [PMID 26496610]; VIRMA (BioGRID) [PMID 29507755]; VPS26B (IntAct/BioGRID) [PMID 26496610].